GO term: CD4 receptor binding
Species: Homo sapiens
Database: Gene Ontology annotations
Description: Binding to a CD4, a receptor found on the surface of T cells, monocytes and macrophages.
Identifier: GO:0042609
Parent terms: is a signaling receptor binding
Aspect: molecular function
Evidence codes: IBA biological aspect of ancestor; IEA electronic annotation; IPI physical interaction; ISS sequence or structural similarity

Genes annotated directly (9):
- CD22 (CD22 molecule): enables, ISS; IBA; IEA
- CD74 (CD74 molecule): enables, IPI with CD4, HLA-DRB1 PMID:24942581
- FYN (FYN proto-oncogene, Src family tyrosine kinase): enables, IEA
- HLA-DRB1 (major histocompatibility complex, class II, DR beta 1): enables, IPI with CD4, CD74 PMID:24942581
- IL16 (interleukin 16): enables, IPI with CD4 PMID:24942581; IBA
- LCK (LCK proto-oncogene, Src family tyrosine kinase): enables, IPI with CD4 PMID:7486703; IEA
- PLSCR1 (phospholipid scramblase 1): enables, IPI with CD4 PMID:19333378
- PLSCR4 (phospholipid scramblase 4): enables, IPI with CD4 PMID:19333378
- SPG21 (SPG21 abhydrolase domain containing, maspardin): enables, IPI with CD4 PMID:11113139; IBA
